Organism: Candida albicans SC5314
Source: Gene Ontology annotations
Aspect: cellular component
Evidence codes: IBA biological aspect of ancestor

Genes annotated directly (2):
- CAALFM_C104790WA (uncharacterized protein): part of, IBA
- GCR3 (Gcr3p): part of, IBA

GO term: nuclear cap binding complex
A conserved heterodimeric protein complex that binds to the 5' terminal cap structure m7G(5')ppp(5')N of nascent eukaryotic RNA polymerase II transcripts such as pre-mRNA and U snRNA. The consists of proteins known as CBP20 and CBP80, binds to cap structures in the nucleus, and is involved in pre-mRNA splicing, 3'-end formation, and RNA nuclear export.
Identifier: GO:0005846
Synonyms: nuclear CBC
Parent terms: is a RNA cap binding complex
